Organism: Homo sapiens
Source: miEAA, miRTarBase mature

microRNAs (61):
hsa-miR-106a-3p hsa-miR-122-5p hsa-miR-1247-3p hsa-miR-130a-3p hsa-miR-130b-3p hsa-miR-1827 hsa-miR-1908-5p hsa-miR-193b-5p hsa-miR-2355-5p hsa-miR-25-5p hsa-miR-301a-3p hsa-miR-301b-3p hsa-miR-3135b hsa-miR-3170 hsa-miR-3187-3p hsa-miR-3652 hsa-miR-3655 hsa-miR-3666 hsa-miR-377-5p hsa-miR-3929 hsa-miR-4295 hsa-miR-4430 hsa-miR-4435 hsa-miR-4478 hsa-miR-4537
hsa-miR-454-3p hsa-miR-455-3p hsa-miR-4649-3p hsa-miR-4701-5p hsa-miR-4722-5p hsa-miR-4747-3p hsa-miR-4755-3p hsa-miR-484 hsa-miR-485-5p hsa-miR-504-3p hsa-miR-548s hsa-miR-5580-5p hsa-miR-588 hsa-miR-6086 hsa-miR-6499-3p hsa-miR-6516-5p hsa-miR-658 hsa-miR-663a hsa-miR-665 hsa-miR-6743-3p hsa-miR-6746-5p hsa-miR-6758-5p hsa-miR-6771-5p hsa-miR-6778-3p hsa-miR-6787-3p
hsa-miR-6787-5p hsa-miR-6808-5p hsa-miR-6854-5p hsa-miR-6855-5p hsa-miR-6856-5p hsa-miR-6884-5p hsa-miR-6890-5p hsa-miR-6893-5p hsa-miR-7160-5p hsa-miR-744-5p hsa-miR-940

microRNA set: PTGR2
